COMPARTMENTS Curated Protein Localization Evidence Scores
Organism: Homo sapiens
Source: Harmonizome
protein subcellular localization evidence scores by manual literature curation

noc complex: NOP14, CASP8
  Any of several heterodimers containing one or two Noc proteins, associated with preribosomal complexes; involved in ribosome biogenesis. (Gene Ontology, GO_0030689)
sumo activating enzyme complex: UBA2
  A conserved heterodimeric complex with SUMO activating enzyme activity. (Gene Ontology, GO_0031510)
noc1p-noc2p complex: CASP8
  A heterodimer associated with 90S and 66S preribosomes. Predominantly, but not exclusively, nucleolar; involved in ribosomal large subunit biogenesis. (Gene Ontology, GO_0030690)
mitotic cohesin complex: SGO1, SGO2
  A cohesin complex that mediates sister chromatid cohesion during mitosis; has a subunit composition distinct from that of the meiotic cohesin complex. (Gene Ontology, GO_0030892)
nuclear exosome (rnase complex): DIS3, EXOSC9, EXOSC3, C1D, EXOSC10
  Complex of 3'-5' exoribonucleases found in the nucleus. (Gene Ontology, GO_0000176)
senescence-associated heterochromatin focus: HMGA2, HMGA1, CDKN2B, CDKN2A
  A transcriptionally-silent heterochromatin structure present in senescent cells. Contains the condensed chromatin of one chromosome and is enriched for histone modifications. Thought to repress expression of proliferation-promoting genes. (Gene Ontology, GO_0035985)
ndc80 complex: NUF2, SPC25, SPC24, NDC80
  A protein complex conserved among eukaryotes that forms part of the kinetochore and plays an essential role in forming stable kinetochore-microtubule attachments. The complex contains proteins known in several species, including budding and fission yeasts, as Ndc80p, Nuf2p, Spc24p, and Spc25p. In vertebrates it is part of the outer plate of the kinetochore. (Gene Ontology, GO_0031262)
synaptobrevin 2-snap-25-syntaxin-1a-complexin ii complex: CPLX2, SNAP25, STX1A
  A SNARE complex that contains synaptobrevin 2 (VAMP2), SNAP-25, syntaxin 1a, and complexin II (or orthologs thereof). (Gene Ontology, GO_0070033)
cytoplasmic chromatin: NPM2
  The ordered and organized complex of DNA, protein, and sometimes RNA, that forms the chromosome in the cytoplasm. (Gene Ontology, GO_0000789)
smc loading complex: NIPBL, MAU2
  A protein complex required for the loading of a structural maintenance of chromosome (SMC) complex, such as cohesin, condensin or SMC5/SMC6, onto DNA. Appears to be eukaryotically conserved. (Gene Ontology, GO_0032116)
pebow complex: WDR12, BOP1, PES1
  A protein complex that is involved in coordinating ribosome biogenesis with cell cycle progression. In human, it is composed of Pes1, Bop1, and WDR12; in Saccharomyces the proteins are known as Nop7p, Erb1 and Ytm1 respectively. (Gene Ontology, GO_0070545)
shu complex: SWSAP1, ZSWIM7
  A protein complex involved in error-free DNA post-replication repair (PRR). In Saccharomyces cerevisiae the complex contains Csm2p, Psy3p, Shu1p, and Shu2p. (Gene Ontology, GO_0097196)
cbm complex: MALT1, CARD10, BCL10
  A protein complex comprising Carma1, Bcl10 and MALT1; plays a role in signal transduction during NF-kappaB activation. (Gene Ontology, GO_0032449)
cytoplasmic exosome (rnase complex): SUPV3L1, EXOSC3, DIS3L, PNPT1, GTPBP1, CARHSP1
  Complex of 3'-5' exoribonucleases found in the cytoplasm. (Gene Ontology, GO_0000177)
translocon complex: SSR4, SSR3, ARL6IP1
  A protein complex that constitutes a specific site of protein translocation across the endoplasmic reticulum, which involves the signal recognition particle receptor. The complex contains a core heterotrimer of alpha, beta and gamma subunits, and may contain additional proteins. (Gene Ontology, GO_0071256)
centralspindlin complex: KIF23, RACGAP1, ECT2
  A heterotetrameric protein complex playing a key role in the formation of the central spindle in mitosis. Made up of two molecules each of a mitotic kinesin (ZEN-4 in Caenorhabditis elegans or MKLP1 in mammals) and of two molecules each of a GTPase activating protein (GAP) factor (CYK-4 in Caenorhabditis elegans or MgcRacGAP in mammals). (Gene Ontology, GO_0097149)
nelf complex: NELFB, NELFA, NELFE, NELFCD
  A complex of five proteins, designated NELF-A, -B, -C, -D, and -E in human, that can physically associate with RNP polymerase II to induce transcriptional pausing. (Gene Ontology, GO_0032021)
cntfr-clcf1 complex: CLCF1, CNTFR
  A protein complex that is composed of two soluble ciliary neurotrophic factor receptor alpha subunits (product of the CNTFR gene) and two molecules of cardiotrophin-like cytokine factor 1 (product of the CLCF1 gene). The complex is secreted into the extracellular space. (Gene Ontology, GO_0097059)
ragulator complex: LAMTOR4, LAMTOR5, LAMTOR1, LAMTOR2, LAMTOR3
  A protein complex that contains MAPKSP1 (MP1, Map2k1ip1), ROBLD3 (p14, Mapbpip), and C11orf59 (p18). The complex is anchored to lipid rafts in late endosome membranes via C11orf59, recruits mTORC1 to lysosomal membranes in amino acid signaling to mTORC1, and is also involved in ERK/MAPK signaling. (Gene Ontology, GO_0071986)
mutlalpha complex: PMS1, PMS2, MLH1
  A heterodimer involved in the recognition of base-base and small insertion/deletion mismatches. In human the complex consists of two subunits, MLH1 and PMS2. (Gene Ontology, GO_0032389)
bloc-3 complex: HPS4, HPS1
  A protein complex required for the biogenesis of specialized organelles of the endosomal-lysosomal system, such as melanosomes and platelet dense granules. The human complex contains the Hps1 and Hps4 proteins. (Gene Ontology, GO_0031085)
pan complex: PAN3, PAN2
  A complex that possesses poly(A)-specific ribonuclease activity; catalyzes the message-specific shortening of mRNA poly(A) tails. Contains at least two subunits, known as Pan2p and Pan3p in Saccharomyces. (Gene Ontology, GO_0031251)
mpp7-dlg1-lin7 complex: LIN7C, DLG1, MPP7
  A heterotrimeric protein complex formed by the association of MMP7, DLG1 and either LIN7A or LIN7C; regulates the stability and localization of DLG1 to cell junctions. (Gene Ontology, GO_0097025)
integrin alpha6-beta4 complex: ITGA6
  An integrin complex that comprises one alpha6 subunit and one beta1 subunit. (Gene Ontology, GO_0034676)
integrin alpha7-beta1 complex: ITGA7, ITGB1
  An integrin complex that comprises one alpha7 subunit and one beta1 subunit. (Gene Ontology, GO_0034677)
maml1-rbp-jkappa- icn1 complex: NOTCH1, MAML1, RBPJ
  A protein complex that consists of the intracellular domain of Notch1 (ICN1), the DNA-binding transcription factor RBP-Jkappa, and the transcriptional coactivator Mastermind-like-1 (MAML1); the complex is involved in transcriptional activation in response to Notch-mediated signaling. (Gene Ontology, GO_0002193)
bim-bcl-2 complex: BCL2L11
  A heterodimeric protein complex consisting of BIM and BCL-2, members of the Bcl-2 family of anti- and proapoptotic regulators. (Gene Ontology, GO_0097141)
cia complex: MMS19, CIAO3, CIAO2B, CIAO1
  The cytosolic iron-sulfur protein assembly (CIA) complex mediates the incorporation of iron-sulfur clusters into apoproteins involved in DNA metabolism and genomic integrity. (Gene Ontology, GO_0097361)
axonemal microtubule: CEP162, ARL6, ARFGEF2
  A microtubule in the axoneme of a eukaryotic cilium or flagellum; an axoneme contains nine modified doublet microtubules, which may or may not surround a pair of single microtubules. (Gene Ontology, GO_0005879)
rb-e2f complex: RB1, E2F1
  A multiprotein complex containing a heterodimeric E2F transcription factor and a Retinoblastoma (Rb) family member. This complex is capable of repressing transcription of E2F-regulated genes in order to regulate cell cycle progression. (Gene Ontology, GO_0035189)
